Sertoli cell proliferation
Mus musculus, Gene Ontology annotations

The multiplication or reproduction of Sertoli cells, resulting in the expansion of the Sertoli cell population. A Sertoli cell is a supporting cell projecting inward from the basement membrane of seminiferous tubules.

Identifier: GO:0060011
Parent terms: is a epithelial cell proliferation; part of male gonad development
Aspect: biological process
Evidence codes: IGI genetic interaction; IMP mutant phenotype; ISO sequence orthology

Genes annotated directly (7):
- Acvr2a (activin receptor IIA): acts upstream of or within, IMP PMID:11416011
- Bax (BCL2-associated X protein): acts upstream of or within, IGI with Bcl2l2 PMID:11784036
- Bcl2l2 (BCL2-like 2): acts upstream of or within, IGI with Bax PMID:11784036
- Esr1 (estrogen receptor 1 (alpha)): involved in, ISO
- Esr2 (estrogen receptor 2 (beta)): involved in, ISO
- Fshb (follicle stimulating hormone beta): acts upstream of or within, IMP PMID:11416011
- Fshr (follicle stimulating hormone receptor): acts upstream of or within, IMP (occurs in seminiferous tubule) PMID:11466221; IMP PMID:18403489
